Organism: Homo sapiens
Source: Harmonizome dataset TargetScan Predicted Conserved microRNA Targets
Set type: microRNA
Association: target gene-microRNA associations predicted using conserved miRNA seed sequences
Measurement: association by computational motif search

Genes (369):
EGLN2, RERE, WAC, ANAPC1, FDX2, NAAA, RAVER2, CA8, MAP3K13, BPIFB2, RBM15B, EWSR1, PIK3R1, CACYBP, LIMCH1, RIC8B, EGR2, RBM3, ACIN1, ELAC1, HIC2, SLC35D1, NCAN, HIGD1A, GPD2,
HLA-B, DPP10, SCAMP2, UBE2V2, KIF16B, JPH1, MSTO1, CACUL1, CBARP, EYA3, SP8, ADM2, PCYT1B, FCHSD2, RHOV, RETREG2, PDE4D, FGD5, SLC5A1, DHX33, NXPH1, TRIM37, CMC4, LUZP6, EEIG2,
ZNF48, SHROOM4, KLHL15, RANGAP1, ZC3H12D, RAD9A, DVL1, GOLGB1, KPNA3, RELT, NACC1, GPER1, KIF21B, U2SURP, HERPUD2, GSPT1, KLHL13, UBE2J1, PITPNM2, DLGAP4, MTPN, UBE2E1, SORL1, CST9, KCNJ18,
PALM2AKAP2, BTF3, ENSA, NFASC, RNF183, SLC39A1, DCX, PMEPA1, CDS1, PRKAB2, ZFP14, RAB34, NCAPD2, SMC1A, ARMC1, KCNJ12, TTLL12, ETFRF1, GALNT11, FST, ACVR2A, GANAB, SYNJ1, ATP2A1, ABLIM3,
REEP2, TMEM229B, TMEM123, ZZZ3, REST, ZDHHC7, ACACA, ZNF106, SEC23IP, MAPK1IP1L, PPRC1, TMEM121B, PDPK1, DPYSL2, ROBO2, BPTF, ZFP1, NFAT5, CCNT2, BTG2, ATP6V0A1, ARL5A, FLNC, MNT, FOXK2,
LHFPL4, KCNS2, SHMT1, PAQR3, TSPAN5, CRELD2, DYNC1LI2, ANK2, SUSD6, KLK10, TMEM109, ERN1, CDK13, PRRT2, PEX5, CCND3, ATP1B4, MAP4K4, CARD10, FNDC7, PSMF1, B3GAT1, HS3ST3B1, SCUBE1, VPS37C,
SEPTIN11, KIAA1549, EDEM1, PHF19, MSI1, ABTB3, CRY2, PSD3, PTPN1, HSPA9, SLC24A4, HIPK2, UBE2R2, CAMK2B, CDK17, EFCAB14, PDIA3, MDGA1, FBXO11, OTUD3, PTPRN, RAF1, MTF2, SNX2, HIPK3,
PODNL1, FHIP2A, BCL2L1, IGDCC4, VPS26B, CD276, KLHL28, RBMS2, SLC25A12, YWHAH-AS1, CYP19A1, RAB1A, GAREM1, HSPA12A, CEP164, UBXN4, UVRAG, PLAG1, USP54, CLUH, KSR1, FAM163A, ZMYND11, ZNF618, RHEB,
SLC9A9, SLITRK2, SLC17A5, NYNRIN, FBXO33, RASAL1, CSMD1, TMEM63C, IKZF2, FXR2, YPEL2, FBXO21, NRAS, ATXN1L, FOXP4, EPHA4, DNAJA3, SLC25A44, ACVRL1, CALM3, GXYLT1, NPR3, FRAT1, NR2C2, STK38L,
CYTH2, LAPTM5, NAPA, FRMPD4, SYT6, HNRNPA3, CLASP2, STAT3, CA7, USP31, SRGAP3, SMPD3, TSHZ3, SETBP1, SYT3, BAHD1, PHF24, CHRDL1, EIF4EBP1, ENTREP3, BGN, PPARGC1B, ARHGEF12, LUZP1, PHF13,
ZNF609, SLC46A1, PGAM1, EGFLAM, SHISA6, PRDM16, ADORA2A, ADD1, PHACTR1, RBFOX2, STRN, FFAR2, BORCS7, FNDC5, C6orf62, LDLRAD2, SMG1, PURB, BCL7B, ITGA5, ZNF827, TSPAN17, QSOX1, TEAD1, CUX1,
MAML1, NBL1, MICOS10-NBL1, DGKG, AREL1, KCNA6, SLC10A2, MYO5A, SIGMAR1, KMT2D, TNRC6B, TIMP3, RASSF8, MBNL1, EFNB1, MARK4, GTPBP2, ZSWIM6, CYGB, RUNX1T1, OLA1, CNOT6L, SCNM1, TNFAIP8L2-SCNM1, CADM3,
MBD1, CBL, HNRNPUL2, EEF2K, C6orf89, KREMEN1, DCC, SLC31A1, IMPG2, NAV1, SNX27, PRTG, ITGA10, MMP16, KIF13B, MAPKBP1, MRTFB, IFNLR1, NAA60, HRH1, GPAT4, SH3TC2, OPCML, UBTF, IDE,
TSTD2, CPEB4, SRCIN1, ZBTB8A, LCOR, ZNF507, CASZ1, ARID3B, SBNO1, IPPK, IL17RD, SH3PXD2A, AGO1, CAPN6, ETS1, NTN1, APBB2, SPTB, RFT1, BACH2, DAAM2, FRMD4A, CDK6, SHB, LIN7C,
VDR, TMEM237, CDS2, FLT4, N4BP2, ORAI2, MLLT6, MSRB3, NDOR1, ILDR2, CREBZF, IGF2BP1, SP1, INKA2, WDTC1, POU2F1, AAK1, PEG10, NPTXR

Set: hsa-miR-4660
Link: http://www.targetscan.org/cgi-bin/targetscan/vert_70/targetscan.cgi?mirg=hsa-miR-4660
